Cell type: Macrophages, Thyroid
Species: Homo sapiens
Database: singleCellBase
Papers: Insights Into Local Orbital Immunity: Evidence for the Involvement of the Th18 Cell Pathway in Thyroid-Associated Ophthalmopathy
Tissue: Thyroid

Markers, PMID 30517642 (2):
- CD68 (CD68 molecule)
- CD14 (CD14 molecule)
